miR-653-5p (seed UGAAACA)
Homo sapiens, TargetScanHuman 8.0

Members: hsa-miR-653-5p UUGAAACAAUCUCUACUGAACC

Method: default predictions from seed matches in 3' UTRs; a lower score predicts stronger repression

Cumulative weighted context++ score -0.4 or lower (15):
B3GALT2, C5orf34, CELF2, CNBP, CNR1, CYSTM1, DNAJA2, FAM241A, IMPA1, LRRC4C, MAB21L1, MYL6B, NMNAT2, PGPEP1L, PPWD1

Score from -0.4 to -0.2 (100):
SLC35F5, ZDHHC13, RAD51L3-RFFL, MED14, BEND6, USB1, ARMCX2, SLC46A3, PRKCD, RSPO4, KCTD14, PLSCR4, SLC17A7, HS2ST1, ARF6, ONECUT2, HMGCS1, COQ8A, SLC25A25, PCIF1, FAM91A1, ZNF207, SLC26A3, RDH10, FHOD3,
IL6ST, TNFSF13B, SS18, KLRC4, ZBTB8A, TSEN34, SHLD2, YBX1, TACC2, EVI5, TOR1A, SARAF, PANK1, NEUROD6, PPP1CC, ZC3H6, CSRNP3, URI1, CNPPD1, BCAP29, KRT85, NXPH2, NUTF2, SOAT1, LRRC34,
CPLX3, PABPC5, ARLN, SNW1, SHTN1, BASP1, ERO1B, GCFC2, PHYHIPL, S1PR1, SLC22A17, MRPS17, PPP1R12A, MEIS2, SLC25A40, UBAP2L, GNPNAT1, PCNP, FAM217A, KRT27, PABPC1L2B, MDM4, ZMAT2, SCGB1D1, CS,
MYO10, BCL7B, CDCA2, CLIC4, INSM1, SCGB1D2, NKX6-1, MYO6, MAD2L2, RBMS1, TMX1, ADCK1, ELF2, FAM171B, RFFL, RAB2B, SRP19, XPOT, PLCXD3, RAD23B, SPTSSA, UBN1, CDK6, SNX13, RAI14

Score weaker than -0.2, or not scored (504):
MSRB3, NCOA2, SHOC2, TBC1D8, KLF10, CDC37L1, FBXO33, PIANP, ENPP5, XKR9, TNIK, AVL9, ST13, PTEN, FUNDC2, GDAP1, HNF4G, CCND2, RB1CC1, CCNT2, RPL31, TRMT9B, AEBP2, TNS1, EPC2,
TIA1, DSEL, NCKAP1L, PAX5, PAX7, ALG14, UBE2Q1, UBR2, TRAPPC13, REST, ZFHX4, AFG2A, ID4, APLN, HCFC2, ANKRD6, DAG1, STIM2, CENPP, KATNAL1, PRRC2B, TULP4, NSD1, C1orf122, NFE2L1,
CHMP1B, KPNA6, SEL1L, NKAP, MAPK6, MMGT1, SPATS2, ARHGAP19, RECK, MINDY2, TSC22D2, GRSF1, CNOT6, VCAN, RSF1, ANKRD50, TRPS1, FNIP1, BMI1, HTR4, ELP1, ELAVL2, TCF4, DCAF7, SOCS5,
NHSL3, UHMK1, PLEKHM3, KLHL6, MTO1, SLC15A2, NOVA1, PLEKHH1, EML5, ABR, NDUFC2-KCTD14, EBF1, WNK3, SNX2, GUCY1A2, ZRANB3, HAPSTR1, NRIP3, STT3B, RTN4, DSG2, SNTB2, NOCT, RPS6KA3, GLIS3,
LRTM2, TMEM132B, NEGR1, ATXN1, CDKL2, TSHZ2, MTF1, MCF2L, AKIRIN1, UBE2J1, C17orf100, CERK, RTF1, LGALSL, ANKHD1, WNT2B, MON2, APOOL, LOX, RAD18, GHR, STRIP2, KLF9, NADK, INHBB,
COMMD3-BMI1, LAMP5, PSD3, POC1B, ARL11, LCOR, CECR2, PCBD2, PEX13, SOX6, VGLL2, SLC6A14, APEX2, DSE, SCN3A, CXCR5, SRSF10, TSC22D1, MACC1, SYT6, GPR161, POLI, AK5, CKS1B, TASOR2,
SRP9, KDM5B, GPR137C, EDC3, CD3G, SP1, GATAD2B, UNC45B, SPG11, PPFIA3, ELL, CCDC74A, PALS2, UPF2, ANKRD13C, APC, RCAN2, STXBP6, JADE2, DNAJB4, SCARB2, ZNF292, CUL3, BCL2L11, NAA15,
TOR1AIP1, CC2D2B, MED1, KLF7, MGA, SOBP, SIK2, RP11-195F19.5, NCAM2, ZMYM3, UBP1, KMT2D, ASXL3, OPCML, IRX5, TBC1D4, CNOT7, SAR1B, ROCK1, ELOVL5, YY1, ASXL2, MREG, ZBTB20, SMTNL2,
FAM204A, TLK1, NRP1, SAP18, SPPL3, OSR2, ARHGAP5, NOL4L, SMARCA1, CHD1, BMP2K, TACC1, NABP1, RBM19, TMEM70, VPS37A, ORAI3, EXOC6B, TEX264, HRNR, FSTL4, RAPH1, IGF1, TRIM44, CCNG2,
ZFX, DHX40, TMEM65, KPNA1, LAMC2, SENP8, XXYLT1, CLOCK, EPB41L1, CSGALNACT2, MYSM1, ZBTB10, RP11-111M22.2, IRAK1BP1, PHOX2B, DNAJC30, P4HA1, HGF, LUZP2, LIF, DHX33, ENPP1, PRKAB1, SLC35F1, TNFSF15,
HIVEP2, RTKN2, PAQR5, CACNA1C, GIPC2, BAMBI, FOXO3, DENND6A, MYT1L, METTL9, PYGO1, MINDY1, PTPN11, SOCS6, PGK1, OTUD7B, NEDD4L, HSPA4L, CLASP1, OTUD4, ANKRD52, RPP14, STRN, TAF4B, SHISA6,
CYFIP2, CDC42EP3, BACH1, PKNOX1, SCHIP1, TBC1D5, HHIP, EMSY, ZNF770, P4HA2, CADM1, CCT4, SFPQ, HMGN3, EMC2, RBM48, DCBLD2, BRWD3, WDR26, DLGAP1, MMP14, FBXO48, CPT1A, KIAA0513, PRORP,
BTAF1, SMAD5, ACBD4, SCYL3, KIF5C, ACVR2B, IQCJ-SCHIP1, GFPT1, TRAF3, DBR1, MUC20, THRAP3, CDC6, ILDR1, KCNJ3, LIN7C, NR2C2, RAD54L2, ACSM3, SCYL2, PRPF40A, TMEM231, CAST, CLUH, CAMK4,
SMIM7, ESRRG, MLLT3, PPARGC1A, NEXMIF, SLC25A30, MRPS14, EEF2K, NFIB, ST3GAL6, ZNF106, SLC30A4, SEMA3A, CLVS2, PRKAB2, IMPACT, DDX18, MIMS2, PPP2R5E, TRERF1, KLF11, GDNF, SLC6A4, PHF8, RANBP10,
CCDC171, RNF152, DENND5B, TMTC3, SLA2, ELF1, NHLH2, UBXN2A, EIF1, CDR1, EIF3A, PPIL4, ST8SIA4, IKZF3, PIP4K2B, LPP, CDH11, SLC35A3, ATP6V0E1, LRRC3, LDLRAP1, RBM18, TBL1X, MTDH, TTC39C,
STAM, PTPRG, RFX7, LMCD1, XIAP, COL6A6, QTMAN, ZFHX3, GRIN2A, CD274, SH3PXD2A, UBQLN2, RABEP1, BDNF, SH3PXD2B, CUEDC1, RPRD1A, MSL2, PRDM5, IGF2BP1, BCORL1, FEM1C, RAP2B, TMEM170A, PHF24,
RBM24, DOCK7, PLEKHA2, SIPA1L3, TMEM255A, DNASE1L2, EFNB2, MIDEAS, CUL4A, SMCHD1, DLD, C1S, ATP8A2, MYLK, PIP4P2, YEATS2, F11R, FOXD3, NKX6-2, GLI3, FUT9, SLC8A1, ROBO2, VCPIP1, ZDHHC20,
ACVR1C, KCMF1, MAF, PBX1, ST18, ETF1, LMO4, SLC7A14, SMARCA5, USP27X, CAMK1D, FGF7, ZNF281, USP13, SPCS3, RBM12, CDK12, MDGA2, PCDH10, ENPEP, CFTR, FRK, SGMS2, LINGO1, DIRAS2,
AMPD2, ZNF641, IKZF2, TRPM3, SPATA2, CTNNA2, KLF8, ITGB3BP, PPP1R3E, RND1, CELF1, SYNCRIP, POU4F1, HLF, ARPP19, VASH2, REPS2, HYOU1, GCNA, DPYSL2, TET3, NFAT5, AGO1, NAV1, HNRNPR,
LIX1, G3BP1, BHLHE40, CNKSR3, TMEM135, AGFG1, LZIC, LRRTM3, ITGB8, MTTP, CNTN3, SLC25A51, ACTR8, CEP41, PLCG2, PTCHD1, TENT4B, ENC1, AP5M1, KMT2A, PDS5A, APTX, GTF2E1, ACTR3, BRIP1,
NEDD9, KIF2A, CGGBP1, IRS1
